Signature: HeadandNeck_Cloos06_52genes_GeneListBleoComparison
Species: Homo sapiens
Database: GeneSigDB
Description: Supplementary Table S1 - Gene list: bleo comparison
Tissue: Head and Neck Cancer
Study organism: Human
Platform: Custom cDNA Array
Source paper: PMID 16513838, TableS11

Genes (205):
AACS, ABCB10, AC004410.1, ACLY, ACSL1, ADAMTS9, AFF4, AK3, ANKFY1, ANP32B, ANXA2, AR, ARF3, ARID3A, ARPC4, ATP5F1B, ATP6V1E1, AURKB, AZIN1, BBC3, BCAP29, BST2, CALU, CAMK1, CASC3,
CBFB, CCL22, CCNA2, CCNB2, CCT8, CD37, CD53, CD70, CDC25B, CDK4, CDKN1A, CENPA, CGREF1, CLIC4, COL4A4, COPS4, COPZ1, CRKL, CSNK2A1, CSNK2A2, CUL2, CUL7, DAP3, DCTD, DCTN2,
DDB2, DDX1, DDX28, DDX39B, DERA, DHX35, DLD, DNAH7, DPP4, DRP2, DTL, DUSP12, EDA, EIF4A1, EIF4G2, ELAVL1, ELP5, EXO1, FADD, FDXR, FKBP4, FXN, GARS1, GEMIN4, GEMIN6,
GKAP1, GNLY, GOLGA3, GOT1, GP9, GRB7, GRID2, H2AZ1, HADHB, HDHD5, HIRIP3, HOMER1, HSD11B2, HSD3B2, HSPA8, IDH3B, IFT27, IL27RA, ITIH2, ITPK1, ITPR1, KIF3B, LAPTM4A, LBR, LIG3,
LTA4H, M6PR, MAPRE1, MARS1, METTL1, MGAT2, MID1, MLC1, MLLT3, MORF4L2, MRPL37, MRPS17, MTHFD1, MYL3, NDC80, NEDD8, NLRP1, NOAZFP, NUP54, NUP93, OGDHL, OLFM1, PGAM1, PGLS, PGS1,
PHB1, PHKG2, PIP5K1A, PLG, PLK1, PLK3, POLH, PPM1D, PPP1CB, PPP2R3B, PPP3CB, PRDX1, PRKRA, PSAP, PTEN, PTP4A2, RAB2A, RABEP1, RAC1, RAD21, RAE1, RAF1, RAP1B, RBBP6, RGCC,
RGS16, RHEB, RHOBTB1, SDHB, SEC63, SERPINA4, SF1, SFTA3, SGSH, SIAH2, SKP1, SLC25A5, SLC29A2, SLC2A1, SLC38A2, SLMAP, SNAP25, SNRNP40, SNUPN, SNX1, SSR2, ST6GAL1, STAG3, STYXL1, SZRD1,
TDP2, TIMM10, TIMM17A, TKTL1, TM9SF1, TM9SF2, TMBIM6, TNFSF14, TNFSF9, TPD52, TPX2, TRA2A, TRAPPC4, TRIM21, TRIM27, TUBA1C, TUBB1, TUBB4B, TXNDC12, UBE2G1, UBR1, UCN, UQCRFS1, VAPB, VCP,
XBP1, XPC, XPO6, YY1, ZNF410
